Organism: Homo sapiens
Source: Enrichr library Rare Diseases AutoRIF ARCHS4 Predictions
Set type: genes associated with a disease
Resource: https://amp.pharm.mssm.edu/geneshot/

Genes (200):
A1CF, A2M, AADAC, ABCG5, ABCG8, ACE, ACE2, ACOX2, ACSL5, ACSM2B, ACSM5, ADH1A, ADH1B, ADH1C, ADH6, AFM, AGT, AGXT, AGXT2, AKR1C4, AKR7A3, ALB, ALDH2, ALDH4A1, ALDOB,
AMBP, ANG, ANGPTL3, ANPEP, AOC1, AOX1, APCS, APOA4, APOA5, APOC1, APOC2, APOC3, APOC4-APOC2, APOH, ARG1, ASGR2, BAAT, BHMT, BHMT2, BTNL3, C1orf115, C1R, C1RL, C1S, C2,
C3, C4A, C4B, C4BPA, C5, C6, C8A, C8B, CCL15-CCL14, CDHR2, CDHR5, CES2, CFB, CFH, CFHR5, CFI, CLRN3, CPB2, CREB3L3, CYBRD1, CYP27A1, CYP2C18, CYP2C8, CYP2C9, CYP2D6,
CYP2J2, CYP4A11, CYP4F12, CYP4F2, DGAT1, DPEP1, DPP4, DPYS, ENPEP, ENTPD5, ENTPD8, EPHX1, EPS8L3, F11, F2, F7, F9, FABP1, FGA, FGB, FGG, FGL1, FMO5, FTCD, G6PC1,
GATM, GBA3, GJB1, GLYCTK, GNA11, GPT, GUCA2A, H6PD, HAO1, HGD, HKDC1, HNF4A, HP, HPN, HPR, HPX, HSD17B6, IL13RA1, ITIH1, ITIH3, ITIH4, KHK, KNG1, LRP1, MAOA,
MAOB, MAT1A, MBL2, MEP1A, MGAT4B, MOGAT2, MST1, MST1L, MTARC2, MTND4P20, MTTP, MYO1A, NAT2, NBL1, NHERF4, NR1H4, NR1I2, NUCB1, OAF, ORM1, ORM2, OTC, PBLD, PCK1, PCK2,
PLA2G12B, PLA2G2A, PLG, PRAP1, PROC, PRODH2, PTPRH, RARRES2, RBP5, RRBP1, SAA4, SEC16B, SELENOP, SEMA4G, SERPINA1, SERPINA4, SERPINC1, SERPIND1, SERPINF2, SERPING1, SLC13A2, SLC17A4, SLC22A1, SLC22A7, SLC23A1,
SLC28A1, SLC2A2, SLC38A3, SLC39A14, SLC39A5, SLC5A1, SLC5A9, SLC6A19, SLCO1B1, SLCO2B1, TDO2, TF, TM4SF5, TMBIM1, TMEM176A, TMEM37, TMEM82, UGT1A4, UGT2A3, UGT2B10, UGT2B4, UGT2B7, VIL1, VTN, XPNPEP2

Gene set: Imerslund-Grasbeck syndrome
